# NUDT16

Organism: Homo sapiens
Source: miEAA, NPInter mature

microRNAs (27):
hsa-miR-4290, hsa-miR-665, hsa-miR-3192-5p, hsa-miR-618, hsa-miR-744-3p, hsa-miR-1297, hsa-miR-570-3p, hsa-miR-615-3p, hsa-miR-642a-5p, hsa-miR-451a, hsa-miR-2116-3p, hsa-miR-484, hsa-miR-26a-2-3p, hsa-miR-138-1-3p, hsa-miR-4266, hsa-miR-302a-3p, hsa-miR-509-3p, hsa-miR-647, hsa-miR-532-3p, hsa-miR-940, hsa-miR-26b-3p, hsa-miR-943, hsa-miR-4254, hsa-miR-509-3-5p, hsa-miR-27b-3p,
hsa-miR-1184, hsa-miR-649
